DNA deamination
Macaca mulatta, Gene Ontology annotations

The removal of an amino group from a nucleotide base in DNA. An example is the deamination of cytosine to produce uracil.

Identifier: GO:0045006
Parent terms: is a DNA modification
Child terms with annotated genes: DNA cytosine deamination (6)
Aspect: biological process
Evidence codes: IEA electronic annotation

Genes annotated directly (3):
- EXOSC3 (exosome component 3): involved in, IEA
- EXOSC4 (exosome component 4): involved in, IEA
- EXOSC5 (exosome component 5): involved in, IEA

Further genes annotated to more specific terms (6):
- APOBEC3G (apolipoprotein B mRNA editing enzyme catalytic subunit 3G)
- CDADC1 (cytidine and dCMP deaminase domain containing 1)
- APOBEC3H (apolipoprotein B mRNA editing enzyme catalytic subunit 3H)
- AICDA (activation induced cytidine deaminase)
- APOBEC3B (apolipoprotein B mRNA editing enzyme catalytic subunit 3B)
- APOBEC3A (apolipoprotein B mRNA editing enzyme catalytic subunit 3A)
